microRNA set: GO0005771 multivesicular body
Species: Mus musculus
Database: miEAA, miRWalk GO mature

microRNAs (10):
mmu-miR-15a-5p, mmu-miR-425-5p, mmu-miR-124-3p, mmu-miR-181a-5p, mmu-miR-301b-3p, mmu-miR-24-3p, mmu-miR-7b-5p, mmu-miR-324-3p, mmu-miR-206-3p, mmu-miR-1a-3p
